Organism: Mus musculus
Source: Enrichr library MGI Mammalian Phenotype 2017
Set type: genes associated with a phenotype

Genes (14):
Dll3 Pax1 Cacna1s Hoxa5 Kmt2a Ccp110 Rpl38 Col27a1 Gli3 Efnb1 Sulf2 Sox11 Adamts6 Sulf1

Gene set: MP:0010082 sternebra fusion
